# U12-type spliceosomal complex

Organism: Gallus gallus
Source: Gene Ontology annotations
Aspect: cellular component
Evidence codes: IBA biological aspect of ancestor; IEA electronic annotation

Any spliceosomal complex that forms during the splicing of a messenger RNA primary transcript to excise an intron; the series of U12-type spliceosomal complexes is involved in the splicing of the majority of introns that contain atypical AT-AC terminal dinucleotides, as well as other non-canonical introns. The entire splice site signal, not just the terminal dinucleotides, is involved in determining which spliceosome utilizes the site.

Genes annotated directly (1):
- RBM41 (RNA binding motif protein 41): part of, IBA

Genes annotated directly: part of, IEA (13):
- DHX15 (DEAH-box helicase 15)
- PHF5A (PHD finger protein 5A)
- SCNM1 (sodium channel modifier 1)
- SF3B3 (splicing factor 3b subunit 3)
- SF3B4 (splicing factor 3b subunit 4)
- SF3B5 (splicing factor 3b subunit 5)
- SF3B6 (splicing factor 3b subunit 6)
- SNRPD2 (small nuclear ribonucleoprotein D2 polypeptide)
- SNRPF (small nuclear ribonucleoprotein polypeptide F)
- SNRPN (small nuclear ribonucleoprotein polypeptide N)
- YBX1 (Y-box binding protein 1)
- ZCRB1 (zinc finger CCHC-type and RNA binding motif containing 1)
- ZRSR2 (zinc finger CCCH-type, RNA binding motif and serine/arginine rich 2)

Genes annotated directly: part of, IBA; IEA (7):
- PDCD7 (programmed cell death 7)
- RNPC3 (RNA binding region (RNP1, RRM) containing 3)
- SF3B1 (splicing factor 3b subunit 1)
- SNRNP35 (small nuclear ribonucleoprotein U11/U12 subunit 35)
- SNRNP48 (small nuclear ribonucleoprotein U11/U12 subunit 48)
- SNRPGP15 (small nuclear ribonucleoprotein polypeptide G pseudogene 15)
- ZMAT5 (zinc finger matrin-type 5)

Further genes annotated to more specific terms (20):
SNRNP40, PRPF4, CRNKL1, BUD13, LOC121108097, RAB33A, SNIP1, SNRNP200, PLRG1, EFTUD2, PRPF4B, USP39, PRPF3, CWC22, CCDC84, PPIL2, SNW1, CWC15, PRPF6, SRRM1

Identifier: GO:0005689
Synonyms: minor (U12-type) spliceosomal complex; minor spliceosomal complex
Parent terms: is a spliceosomal complex
Child terms with annotated genes: U12-type precatalytic spliceosome (25); U12-type catalytic step 2 spliceosome (24)
